NAD-dependent protein lysine deacylase activity
Bos taurus, Gene Ontology annotations

Catalysis of the reaction: N6-acyl-L-lysyl-[protein] + NAD+ + H2O = 2''-O-acyl-ADP-D-ribose + nicotinamide + L-lysyl-[protein].

Identifier: GO:0141218
Parent terms: is a acyltransferase activity, transferring groups other than amino-acyl groups; is a catalytic activity, acting on a protein; is a deacylase activity
Child terms with annotated genes: NAD-dependent protein lysine deacetylase activity (7); protein-succinyllysine desuccinylase activity (2); protein-glutaryllysine deglutarylase activity (2); NAD-dependent protein-lysine depropionylase activity (2)
Aspect: molecular function
Evidence codes: IEA electronic annotation

Genes annotated directly (2):
- SIRT2 (sirtuin 2): enables, IEA
- SIRT7 (sirtuin 7): enables, IEA

Further genes annotated to more specific terms (5):
SIRT3, SIRT6, SIRT4, SIRT1, SIRT5
